# translesion synthesis

Organism: Sus scrofa
Source: Gene Ontology annotations
Aspect: biological process
Evidence codes: IBA biological aspect of ancestor; IEA electronic annotation; ISS sequence or structural similarity

The replication of damaged DNA by synthesis across a lesion in the template strand; a specialized DNA polymerase or replication complex inserts a defined nucleotide across from the lesion which allows DNA synthesis to continue beyond the lesion. This process can be mutagenic depending on the damaged nucleotide and the inserted nucleotide.

Genes annotated directly (6):
- VCP (valosin containing protein): involved in, IEA; ISS
- A0A8W4F847: involved in, IBA
- POLI (DNA polymerase iota): involved in, IBA; IEA
- SPRTN (SprT-like N-terminal domain): involved in, IBA; IEA
- PCLAF (PCNA clamp associated factor): involved in, IBA
- PCNA (proliferating cell nuclear antigen): involved in, IBA

Genes annotated directly: involved in, IEA (9):
DTL FAAP20 MAD2L2 POLH POLK POLN REV1 REV3L ZBTB1

Further genes annotated to more specific terms (6):
POLD1, POLD2, POLDIP2, POLE2, POLQ, PRIMPOL

Identifier: GO:0019985
Synonyms: bypass DNA synthesis
Parent terms: is a DNA damage tolerance; is a DNA synthesis involved in DNA replication
Child terms with annotated genes: error-prone translesion synthesis (9); error-free translesion synthesis (3)
